Physiological factors
Rattus norvegicus, Reactome, Enrichment Map gene sets

Identifier: R-RNO-5578768.1
Note: members projected from human orthologs

Genes (7):
Ces1d, Corin, Mme, Nppa, Nppc, Npr1, Npr2
